# respiratory growth: absent (lactate)

Organism: Saccharomyces cerevisiae S288C
Source: Saccharomyces Genome Database phenotype annotations

Genes whose perturbation gives this phenotype (4):
- HFA1 (acetyl-CoA carboxylase HFA1): null, classical genetics, nonfermentable carbon source PMID:25503745
- CYC1 (cytochrome c isoform 1): reduction of function, classical genetics PMID:5859036
- ATP17 (F1F0 ATP synthase subunit f): null, classical genetics, similar phenotype seen with glycerol carbon source PMID:9288937
- TIM10 (protein transporter TIM10): conditional, classical genetics PMID:17618651

Parent terms: is a respiratory growth: absent
